Organism: Homo sapiens
Source: Harmonizome dataset DisGeNET Gene-Disease Associations
Set type: disease
Association: gene-disease associations curated from genetic association studies
Measurement: genetic association by data aggregation from genome-wide association and other genetic association studies

Genes (68):
- ADA (adenosine deaminase)
- ANG (angiogenin)
- AR (androgen receptor)
- ARPC1B (actin related protein 2/3 complex subunit 1B)
- B3GAT1 (beta-1,3-glucuronyltransferase 1)
- BCL2 (BCL2 apoptosis regulator)
- BCR (BCR activator of RhoGEF and GTPase)
- CARD11 (caspase recruitment domain family member 11)
- CBL (Cbl proto-oncogene)
- CBLIF (cobalamin binding intrinsic factor)
- CCL5 (C-C motif chemokine ligand 5)
- CCND1 (cyclin D1)
- CD14 (CD14 molecule)
- CD19 (CD19 molecule)
- CD27 (CD27 molecule)
- CD28 (CD28 molecule)
- CD38 (CD38 molecule)
- CD5 (CD5 molecule)
- CEL (carboxyl ester lipase)
- CSF2 (colony stimulating factor 2)
- CXCL8 (C-X-C motif chemokine ligand 8)
- FAS (Fas cell surface death receptor)
- FCER2 (Fc epsilon receptor II)
- FCGR3A (Fc gamma receptor IIIa)
- FCGR3B (Fc gamma receptor IIIb)
- GNAZ (G protein subunit alpha z)
- HLA-DRB1 (major histocompatibility complex, class II, DR beta 1)
- IGH (immunoglobulin heavy locus)
- IL2 (interleukin 2)
- IL5 (interleukin 5)
- IL7R (interleukin 7 receptor)
- ITGA4 (integrin subunit alpha 4)
- ITGAE (integrin subunit alpha E)
- ITGAM (integrin subunit alpha M)
- ITGAX (integrin subunit alpha X)
- KRAS (KRas proto-oncogene, GTPase)
- LAMC2 (laminin subunit gamma 2)
- LMNB2 (lamin B2)
- LOC102723407 (immunoglobulin heavy variable 4-38-2-like)
- LOC102724971 (putative V-set and immunoglobulin domain-containing-like protein IGHV4OR15-8)
- LONP1 (lon peptidase 1, mitochondrial)
- MDM2 (MDM2 proto-oncogene)
- MME (membrane metalloendopeptidase)
- MYC (MYC proto-oncogene, bHLH transcription factor)
- MYD88 (MYD88 innate immune signal transduction adaptor)
- NCAM1 (neural cell adhesion molecule 1)
- NRAS (NRAS proto-oncogene, GTPase)
- NRM (nurim)
- PARP9 (poly(ADP-ribose) polymerase family member 9)
- PDLIM7 (PDZ and LIM domain 7)
- PIM1 (Pim-1 proto-oncogene, serine/threonine kinase)
- PRKCD (protein kinase C delta)
- PTPRC (protein tyrosine phosphatase receptor type C)
- RFC1 (replication factor C subunit 1)
- RNASEH2B (ribonuclease H2 subunit B)
- SERPINA5 (serpin family A member 5)
- SH2D1A (SH2 domain containing 1A)
- SLC19A1 (solute carrier family 19 member 1)
- SLC27A5 (solute carrier family 27 member 5)
- STAT3 (signal transducer and activator of transcription 3)
- TCL1A (TCL1 family AKT coactivator A)
- TCL1B (TCL1 family AKT coactivator B)
- TGFB1 (transforming growth factor beta 1)
- THPO (thrombopoietin)
- TNF (tumor necrosis factor)
- TP53 (tumor protein p53)
- XIAP (X-linked inhibitor of apoptosis)
- ZAP70 (zeta chain of T cell receptor associated protein kinase 70)

Gene list: Lymphocytosis
Increase in the number or proportion of lymphocytes in the blood. (Human Phenotype Ontology, HP_0100827)
Link: https://www.disgenet.org/browser/0/1/0/C0024282
